Organism: Mus musculus
Source: miEAA, NPInter mature

microRNAs (4):
- mmu-miR-582-3p
- mmu-miR-1839-3p
- mmu-miR-1961
- mmu-miR-98-5p

microRNA set: Wnt9a
